microRNA set: C18orf8
Species: Homo sapiens
Database: miEAA, NPInter mature

microRNAs (56):
- hsa-miR-194-5p
- hsa-miR-3139
- hsa-miR-107
- hsa-miR-1276
- hsa-miR-106a-3p
- hsa-miR-590-3p
- hsa-miR-1205
- hsa-miR-335-3p
- hsa-miR-218-1-3p
- hsa-miR-3194-5p
- hsa-miR-18b-3p
- hsa-miR-27a-3p
- hsa-miR-556-3p
- hsa-miR-29b-1-5p
- hsa-miR-520c-3p
- hsa-miR-103a-2-5p
- hsa-miR-520b-3p
- hsa-miR-373-3p
- hsa-miR-20b-3p
- hsa-miR-126-3p
- hsa-miR-492
- hsa-miR-1286
- hsa-miR-29b-2-5p
- hsa-miR-22-3p
- hsa-miR-583
- hsa-miR-526b-3p
- hsa-miR-4255
- hsa-miR-27b-3p
- hsa-miR-302c-3p
- hsa-miR-340-5p
- hsa-miR-4283
- hsa-miR-155-3p
- hsa-miR-486-3p
- hsa-miR-17-3p
- hsa-miR-3133
- hsa-miR-4260
- hsa-miR-93-3p
- hsa-miR-708-3p
- hsa-miR-3120-3p
- hsa-miR-518c-3p
- hsa-miR-520e-3p
- hsa-miR-128-3p
- hsa-miR-302b-3p
- hsa-miR-379-3p
- hsa-miR-561-3p
- hsa-miR-296-3p
- hsa-miR-410-3p
- hsa-miR-585-3p
- hsa-miR-106b-3p
- hsa-miR-4311
- hsa-miR-518f-3p
- hsa-miR-1278
- hsa-miR-28-3p
- hsa-miR-1262
- hsa-miR-20a-3p
- hsa-miR-331-3p
